# EHMT2 (euchromatic histone lysine methyltransferase 2)

Organism: Homo sapiens
Source: RegNetwork

Targets (22):
- BIRC5 (baculoviral IAP repeat containing 5)
- CDKN1A (cyclin dependent kinase inhibitor 1A)
- RUNX3 (RUNX family transcription factor 3)
- H3-3B (H3.3 histone B)
- LNX1 (ligand of numb-protein X 1)
- E4F1 (E4F transcription factor 1)
- LMO2 (LIM domain only 2)
- XAGE2 (X antigen family member 2)
- PRRC2B (proline rich coiled-coil 2B)
- H3-4 (H3.4 histone, cluster member)
- HGS (hepatocyte growth factor-regulated tyrosine kinase substrate)
- PLOD3 (procollagen-lysine,2-oxoglutarate 5-dioxygenase 3)
- WIZ (WIZ zinc finger)
- THAP7 (THAP domain containing 7)
- LIMS1 (LIM zinc finger domain containing 1)
- H1-5 (H1.5 linker histone, cluster member)
- SIAH1 (siah E3 ubiquitin protein ligase 1)
- KLF12 (KLF transcription factor 12)
- CUX1 (cut like homeobox 1)
- KLF6 (KLF transcription factor 6)
- CCDC33 (coiled-coil domain containing 33)
- NAA10 (N-alpha-acetyltransferase 10, NatA catalytic subunit)
